Organism: Caenorhabditis elegans
Source: Alliance of Genome Resources curated wild-type expression

Genes expressed here (87):
- mlt-8 (uncharacterized protein): (Nematoda Life Stage, in situ reporter) PMID:16122351
- itr-1 (Inositol 1,4,5-trisphosphate receptor itr-1): (Nematoda Life Stage, in situ reporter) PMID:10499793
- elt-3 (Transcription factor elt-3): (Nematoda Life Stage, immunohistochemistry) PMID:10191044
- nud-2 (Protein nud-2): (Nematoda Life Stage, in situ reporter) PMID:11997343
- nas-36 (Zinc metalloproteinase nas-36): (Nematoda Life Stage, in situ reporter) PMID:15255192
- dmd-3 (Doublesex- and mab-3-related transcription factor dmd-3): (Nematoda Life Stage, in situ reporter) PMID:18550714
- daf-3 (Smad protein daf-3): (Nematoda Life Stage, in situ reporter) PMID:9334330
- ubc-12 (NEDD8-conjugating enzyme ubc-12): (Nematoda Life Stage, in situ reporter) PMID:21408209
- nhr-208 (Nuclear Hormone Receptor family): (Nematoda Life Stage, in situ reporter) PMID:20460175
- smf-3 (NRAMP-like transporter smf-3): (Nematoda Life Stage, in situ reporter) PMID:19924247
- mlt-10 (Molting protein mlt-10): (Nematoda Life Stage, in situ reporter) PMID:20335506; (Nematoda Life Stage, in situ reporter) PMID:16122351
- psa-3 (Transcriptional coregulator psa-3): (Nematoda Life Stage, in situ reporter) PMID:16824957
- mir-79 (ncRNA): (Nematoda Life Stage, in situ reporter) PMID:18981266
- smp-1 (Sema domain-containing protein;Semaphorin-1A): (Nematoda Life Stage, in situ reporter) PMID:11959817
- mir-84 (ncRNA): (Nematoda Life Stage, in situ reporter) PMID:18981266
- ace-2 (Carboxylic ester hydrolase): (Nematoda Life Stage, in situ reporter) PMID:12911746
- mir-245 (ncRNA): (Nematoda Life Stage, in situ reporter) PMID:18981266
- ttr-11 (Transthyretin-like family protein): (L1 larva Ce, in situ reporter) PMID:30082731
- mab-23 (DM domain-containing protein mab-23): (Nematoda Life Stage, in situ reporter) PMID:12231628
- grl-26 (Ground-like domain-containing protein): (L4 larva Ce, expression assay) PMID:38924277
- mir-57 (ncRNA): (Nematoda Life Stage, in situ reporter) PMID:20824072; (Nematoda Life Stage, in situ reporter) PMID:18981266
- nhr-25 (Nuclear hormone receptor family member nhr-25): (Nematoda Life Stage, in situ reporter) PMID:21408209
- cdh-3 (Cadherin-3): (Nematoda Life Stage, in situ reporter) PMID:9012534
- mir-230 (ncRNA): (Nematoda Life Stage, in situ reporter) PMID:18981266
- cdc-42 (Cell division control protein 42 homolog): (Nematoda Life Stage, in situ reporter) PMID:29608564
- hpl-1 (Chromobox protein homolog hpl-1): (Nematoda Life Stage, in situ reporter) PMID:16905130
- mir-53 (ncRNA): (Nematoda Life Stage, in situ reporter) PMID:18981266
- lin-4 (ncRNA): (Nematoda Life Stage, in situ reporter) PMID:18981266
- rncs-1 (ncRNA): (Nematoda Life Stage, in situ reporter) PMID:18723671
- let-7 (ncRNA): (Nematoda Life Stage, in situ reporter) PMID:18981266
- dpy-7 (Cuticle collagen dpy-7): (Nematoda Life Stage, in situ reporter) PMID:9121480
- nas-37 (Zinc metalloproteinase nas-37): (Nematoda Life Stage, in situ reporter) PMID:15255192
- arl-1 (ADP-ribosylation factor-like protein 1): (Nematoda Life Stage, in situ reporter) PMID:21408209
- inx-13 (Innexin): (Nematoda Life Stage, in situ reporter) PMID:21408209
- mir-241 (ncRNA): (Nematoda Life Stage, in situ reporter) PMID:18981266
- cut-6 (Cuticlin-6): (Nematoda Life Stage, in situ reporter) PMID:12921736
- mir-41 (ncRNA): (Nematoda Life Stage, in situ reporter) PMID:18981266
- lin-29 (C2H2-type domain-containing protein;Zinc finger transcription factor lin-29): (Nematoda Life Stage, immunohistochemistry) PMID:8756296
- inx-12 (Innexin-12): (Nematoda Life Stage, in situ reporter) PMID:21408209
- vha-17 (V-type proton ATPase subunit e): (Nematoda Life Stage, immunohistochemistry) PMID:15866168
- unc-73 (CRAL-TRIO domain-containing protein;DH domain-containing protein;Rho guanine nucleotide exchange factor 26;Triple functional domain protein): (Nematoda Life Stage, in situ reporter) PMID:9529254
- mir-238 (ncRNA): (Nematoda Life Stage, in situ reporter) PMID:18981266
- inx-11 (Innexin;Innexin-11): (Nematoda Life Stage, in situ reporter) PMID:12064609
- nhr-41 (Nuclear Hormone Receptor family;Nuclear hormone receptor E75;Nuclear receptor): (Nematoda Life Stage, in situ reporter) PMID:14738886
- nas-33 (Zinc metalloproteinase nas-33): (Nematoda Life Stage, in situ reporter) PMID:20109220
- mir-71 (ncRNA): (Nematoda Life Stage, in situ reporter) PMID:18981266
- mir-44 (ncRNA): (Nematoda Life Stage, in situ reporter) PMID:18981266
- daf-4 (Cell surface receptor daf-4;Serine/threonine-protein kinase receptor;receptor protein serine/threonine kinase): (Nematoda Life Stage, in situ reporter) PMID:21408209; (Nematoda Life Stage, in situ reporter) PMID:9334330
- mir-359 (ncRNA): (Nematoda Life Stage, in situ reporter) PMID:18981266
- apl-1 (Amyloid-beta-like protein): (Nematoda Life Stage, in situ reporter) PMID:20862215
- mir-42 (ncRNA): (Nematoda Life Stage, in situ reporter) PMID:18981266
- wrt-8 (Warthog protein 8 N-product): (Nematoda Life Stage, in situ reporter) PMID:10523520
- ceh-14 (LIM/homeobox protein ceh-14): (Nematoda Life Stage, in situ reporter) PMID:11180807
- lin-44 (Abnormal cell lineage protein 44): (L2 larva Ce, in situ reporter) PMID:31804181; (Nematoda Life Stage, RNA in situ) PMID:7553861; 4 more
- sma-3 (Dwarfin sma-3): (Nematoda Life Stage, in situ reporter) PMID:21408209
- smoc-1 (Thyroglobulin type-1 domain-containing protein): (larva Ce, in situ reporter) PMID:30518528; (adult Ce, in situ reporter) PMID:30518528
- tmem-184 (Transmembrane protein 184B): (Nematoda Life Stage, in situ reporter) PMID:11997343
- lon-3 (Cuticle collagen lon-3): (Nematoda Life Stage, in situ reporter) PMID:12019225
- nob-1 (Homeobox protein nob-1): (Nematoda Life Stage, in situ reporter) PMID:21408209
- bli-1 (Cuticle collagen bli-1): (L4 larva Ce, expression assay) PMID:38924277
- vab-7 (Homeobox protein vab-7): (Nematoda Life Stage, immunohistochemistry) PMID:11861469
- sur-5 (Acetoacetyl-CoA synthetase): (Nematoda Life Stage, in situ reporter) PMID:9671465
- mir-785 (ncRNA): (Nematoda Life Stage, in situ reporter) PMID:18981266
- R09A8.5 (Protein TEX261): (Nematoda Life Stage, in situ reporter) PMID:11997343
- btbd-10 (BTB domain-containing protein): (Nematoda Life Stage, in situ reporter) PMID:11997343
- mfb-1 (F-box domain-containing protein): (Nematoda Life Stage, in situ reporter) PMID:15507120
- wrt-4 (Warthog protein 4 N-product): (Nematoda Life Stage, in situ reporter) PMID:10523520
- wrt-1 (Warthog protein 1 N-product): (Nematoda Life Stage, in situ reporter) PMID:10523520
- mir-235 (ncRNA): (Nematoda Life Stage, in situ reporter) PMID:18981266
- mir-35 (ncRNA): (Nematoda Life Stage, in situ reporter) PMID:18981266
- vav-1 (Protein vav;Protein vav-1): (Nematoda Life Stage, in situ reporter) PMID:21408209
- mir-237 (ncRNA): (Nematoda Life Stage, in situ reporter) PMID:18981266
- nhr-206 (Nuclear receptor): (Nematoda Life Stage, in situ reporter) PMID:20460175
- mir-788 (ncRNA): (Nematoda Life Stage, in situ reporter) PMID:18981266
- sem-4 (Spalt-like protein sem-4): (Nematoda Life Stage, in situ reporter) PMID:10926783
- lit-1 (Serine/threonine kinase NLK): (Nematoda Life Stage, in situ reporter) PMID:21408209
- blmp-1 (B lymphocyte-induced maturation protein 1 homolog): (Nematoda Life Stage, in situ reporter) PMID:21408209
- mir-231 (ncRNA): (Nematoda Life Stage, in situ reporter) PMID:18981266
- peb-1 (FLYWCH-type zinc finger-containing protein peb-1): (Nematoda Life Stage, immunohistochemistry) PMID:11203704; (Nematoda Life Stage, in situ reporter) PMID:11203704
- mir-46 (ncRNA): (Nematoda Life Stage, in situ reporter) PMID:18981266
- cki-1 (Cyclin-dependent kinase inhibitor 1): (Nematoda Life Stage, in situ reporter) PMID:17251264
- H10E21.1 (Transposase): (Nematoda Life Stage, in situ reporter) PMID:11997343
- qua-1 (Protein qua-1): (Nematoda Life Stage, in situ reporter) PMID:16502424; (Nematoda Life Stage, in situ reporter) PMID:16122351
- ceh-88 (Homeobox domain-containing protein): (Nematoda Life Stage, in situ reporter) PMID:17244357
- cri-2 (Putative metalloproteinase inhibitor tag-225): (Nematoda Life Stage, in situ reporter) PMID:17848203
- mir-47 (ncRNA): (Nematoda Life Stage, in situ reporter) PMID:18981266
- mom-2 (Protein mom-2): (Nematoda Life Stage, in situ reporter) PMID:19154732

Structure: hyp10
Tail ventral hypodermis
Identifier: WBbt:0004378
Parent terms: is a hypodermal cell; is a syncytium; part of tail hypodermis
